Organism: Homo sapiens
Source: miEAA, miRPathDB Reactome mature

microRNAs (1):
- hsa-miR-154-5p

microRNA set: Nuclear Envelope Reassembly
